Set: hsa-miR-1293
Species: Homo sapiens
Database: Harmonizome dataset MiRTarBase microRNA Targets
Description: microRNA 1293. microRNAs (miRNAs) are short (20-24 nt) non-coding RNAs that are involved in post-transcriptional regulation of gene expression in multicellular organisms by affecting both the stability and translation of mRNAs. miRNAs are transcribed by RNA polymerase II as part of capped and polyadenylated primary transcripts (pri-miRNAs) that can be either protein-coding or non-coding. The primary transcript is cleaved by the Drosha ribonuclease III enzyme to produce an approximately 70-nt stem-loop precursor miRNA (pre-miRNA), which is further cleaved by the cytoplasmic Dicer ribonuclease to generate the mature miRNA and antisense miRNA star (miRNA*) products. The mature miRNA is incorporated into a RNA-induced silencing complex (RISC), which recognizes target mRNAs through imperfect base pairing with the miRNA and most commonly results in translational inhibition or destabilization of the target mRNA. The RefSeq represents the predicted microRNA stem-loop. [provided by RefSeq, Sep 2009] (NCBI Entrez Gene Database, 100302220)
Link: http://mirtarbase.mbc.nctu.edu.tw/php/detail.php?mirtid=MIRT035903
Set type: microRNA
Association: target gene-microRNA associations from low-throughput or high-throughput microRNA targeting studies
Measurement: association by data aggregation

Genes (1):
GCN1
